Organism: Homo sapiens
Source: miEAA, NPInter mature

microRNAs (60):
- hsa-miR-7-1-3p
- hsa-miR-495-3p
- hsa-miR-219a-5p
- hsa-miR-532-3p
- hsa-miR-433-3p
- hsa-miR-452-3p
- hsa-miR-647
- hsa-miR-1207-3p
- hsa-miR-1271-3p
- hsa-miR-621
- hsa-miR-199a-5p
- hsa-miR-511-5p
- hsa-miR-650
- hsa-miR-31-5p
- hsa-miR-5688
- hsa-miR-3158-3p
- hsa-miR-1182
- hsa-miR-223-3p
- hsa-miR-548e-3p
- hsa-miR-513a-3p
- hsa-miR-574-3p
- hsa-miR-216a-3p
- hsa-miR-193a-3p
- hsa-miR-301a-3p
- hsa-miR-183-3p
- hsa-miR-135b-5p
- hsa-miR-759
- hsa-miR-187-3p
- hsa-miR-150-3p
- hsa-miR-339-5p
- hsa-miR-301b-3p
- hsa-miR-24-2-5p
- hsa-miR-512-3p
- hsa-miR-548a-3p
- hsa-miR-34c-5p
- hsa-miR-3064-3p
- hsa-miR-26a-2-3p
- hsa-miR-744-3p
- hsa-miR-19b-1-5p
- hsa-miR-629-3p
- hsa-miR-542-3p
- hsa-miR-2053
- hsa-miR-122-3p
- hsa-miR-1827
- hsa-miR-579-3p
- hsa-miR-2116-3p
- hsa-miR-630
- hsa-miR-6835-3p
- hsa-miR-214-5p
- hsa-miR-3129-5p
- hsa-miR-4283
- hsa-miR-940
- hsa-miR-1909-3p
- hsa-miR-4267
- hsa-miR-4782-5p
- hsa-miR-548f-3p
- hsa-miR-151a-3p
- hsa-miR-26a-1-3p
- hsa-miR-331-3p
- hsa-miR-199b-5p

microRNA set: MBD6
